Organism: Homo sapiens
Source: MSigDB 2026.2.Hs, GO biological process

Members (27):
- ECM1 (extracellular matrix protein 1)
- STATH (statherin)
- PTH (parathyroid hormone)
- ROCK2 (Rho associated coiled-coil containing protein kinase 2)
- FGF23 (fibroblast growth factor 23)
- ASPN (asporin)
- CCR1 (C-C motif chemokine receptor 1)
- BCOR (BCL6 corepressor)
- RFLNA (refilin A)
- ROCK1 (Rho associated coiled-coil containing protein kinase 1)
- TGFB1 (transforming growth factor beta 1)
- NOTCH1 (notch receptor 1)
- NOS3 (nitric oxide synthase 3)
- AHSG (alpha 2-HS glycoprotein)
- ENPP1 (ectonucleotide pyrophosphatase/phosphodiesterase 1)
- MIR208A (microRNA 208a)
- CCL3 (C-C motif chemokine ligand 3)
- RFLNB (refilin B)
- GREM1 (gremlin 1, DAN family BMP antagonist)
- PTK2B (protein tyrosine kinase 2 beta)
- SOX9 (SRY-box transcription factor 9)
- CDON (cell adhesion associated, oncogene regulated)
- HEY2 (hes related family bHLH transcription factor with YRPW motif 2)
- HEY1 (hes related family bHLH transcription factor with YRPW motif 1)
- GAS6 (growth arrest specific 6)
- SRGN (serglycin)
- TRPM4 (transient receptor potential cation channel subfamily M member 4)

Gene list: GOBP_NEGATIVE_REGULATION_OF_BIOMINERAL_TISSUE_DEVELOPMENT
negative regulation of biomineral tissue development
Exact source: GO:0070168
